Regulator (lncRNA or gene): miR-148a (microRNA 148a)
Species: Homo sapiens
Database: LncTarD

Positively regulated targets (1):
- MEG3 (maternally expressed 3): Gastric cancer, DNA methylation, cell proliferation(-); PMID 24515776

Negatively regulated targets (1):
- HOTAIR (HOX transcript antisense RNA): Triple-receptor negative breast cancer, cell migration(+); PMID 25928008
